Organism: Homo sapiens
Source: Probes & Drugs

Targets (6):
- LCK (LCK proto-oncogene, Src family tyrosine kinase): biochemical pActivity 6.16
- AURKB (aurora kinase B): biochemical pActivity 6.96
- KDR (kinase insert domain receptor): biochemical pActivity 8.42
- AURKA (aurora kinase A): biochemical pActivity 5.44
- MET (MET proto-oncogene, receptor tyrosine kinase): biochemical pActivity 4.7
- TEK (TEK receptor tyrosine kinase): biochemical pActivity 4.6

Compound: PD082416
